# signal recognition particle

Organism: Arabidopsis thaliana
Source: Gene Ontology annotations
Aspect: cellular component
Evidence codes: IEA electronic annotation

A complex of protein and RNA which facilitates translocation of proteins across membranes.

Genes annotated directly: part of, IEA (10):
AT2G43640, AT1G67650, AT1G48900, AT1G48160, ATHSRP54A, AT5G49500, CPSRP54, AT5G66970, AT1G67680, AT3G49100

Further genes annotated to more specific terms (2):
- AT1G15405 (ncRNA)
- AT5G61970 (signal recognition particle-related / SRP-like protein)

Identifier: GO:0048500
Parent terms: is a ribonucleoprotein complex; part of cytoplasm
Child terms with annotated genes: signal recognition particle, endoplasmic reticulum targeting (10)
